GO term: all-trans-retinol dehydrogenase (NAD+) activity
Species: Xenopus tropicalis
Database: Gene Ontology annotations
Description: Catalysis of the reaction: all-trans-retinol--[retinol-binding protein] + NAD+ = all-trans-retinal--[retinol-binding protein] + H+ + NADH. Recognizes the substrate both in free form and when bound to cellular-retinol-binding-protein (CRBP1), but has higher affinity for the bound form.
Identifier: GO:0004745
Parent terms: is a alcohol dehydrogenase (NAD+) activity
Aspect: molecular function
Evidence codes: IBA biological aspect of ancestor; IEA electronic annotation; ISS sequence or structural similarity

Genes annotated directly (3):
- rdh5 (retinol dehydrogenase 5): enables, IEA; IBA
- rdh7 (retinol dehydrogenase 7): enables, IEA
- sdr16c5 (short chain dehydrogenase/reductase family 16C member 5): enables, IEA

Genes annotated directly: enables, IBA (12):
adh1a adh6 rdh8 adh1c adh7 LOC100486839 arhgdig dhrs3 dhrs9 adh1 adh1b XB5957220

Shown not to apply (1):
- akr1a1 (aldo-keto reductase family 1, member A1 (aldehyde reductase)): enables, ISS
